phosphate ion transmembrane transporter activity (GO:0015114)
Homo sapiens, miEAA, GO Annotations indirect mature

microRNAs (25):
- hsa-miR-1251-3p
- hsa-miR-150-5p
- hsa-miR-155-5p
- hsa-miR-205-5p
- hsa-miR-2116-3p
- hsa-miR-32-5p
- hsa-miR-320b
- hsa-miR-3606-3p
- hsa-miR-365a-3p
- hsa-miR-365b-3p
- hsa-miR-375-3p
- hsa-miR-382-5p
- hsa-miR-455-3p
- hsa-miR-4713-5p
- hsa-miR-493-3p
- hsa-miR-513a-3p
- hsa-miR-513c-3p
- hsa-miR-5189-3p
- hsa-miR-532-3p
- hsa-miR-6796-3p
- hsa-miR-6814-5p
- hsa-miR-6818-3p
- hsa-miR-7-5p
- hsa-miR-92a-3p
- hsa-miR-92b-3p
